# CRX mouse

Organism: Mus musculus
Source: Enrichr library TRRUST Transcription Factors 2019
Set type: curated targets of a transcription factor
Resource: https://www.grnpedia.org/trrust/

Genes (11):
Rho, Fam161a, Kcnv2, Nr2e3, Pde6a, Pde6b, Rbp3, Sag, Rs1, Samd11, Samd7
